Relations of Homo sapiens PAX6 in curated interaction databases, through Pathway Commons

PAX6 interacts with ACOT12 (IntAct/BioGRID) [PMID 32296183]; ACTR8 (IntAct/BioGRID) [PMID 35140242]; AIRIM (IntAct/BioGRID) [PMID 32296183]; AP1M1 (IntAct/BioGRID) [PMID 32296183]; AP5M1 (IntAct/BioGRID) [PMID 26496610]; APOB (IntAct/BioGRID) [PMID 26496610]; APP (IntAct) [PMID 31413325, 35914814]; AR (BioGRID) [PMID 19790232, 21935435]; ARID1A (IntAct/BioGRID) [PMID 35140242]; ARID1B (IntAct/BioGRID) [PMID 35140242]; ARID2 (IntAct/BioGRID) [PMID 35140242]; ARID3A (IntAct/BioGRID) [PMID 35140242]; ARID3B (IntAct/BioGRID) [PMID 35140242]; ARID4B (IntAct/BioGRID) [PMID 35140242]; ARIH2 (IntAct/BioGRID) [PMID 32296183]; ASH2L (IntAct/BioGRID) [PMID 35140242]; ASXL2 (IntAct/BioGRID) [PMID 35140242]; ATP6V0D2 (IntAct/BioGRID) [PMID 32296183]; ATP6V1C2 (IntAct/BioGRID) [PMID 32296183]; ATXN1 (IntAct/BioGRID) [PMID 35140242]; ATXN1L (IntAct/BioGRID) [PMID 35140242]; BANP (IntAct/BioGRID) [PMID 32296183]; BAP1 (IntAct/BioGRID) [PMID 35140242]; BCL2L15 (IntAct/BioGRID) [PMID 32296183]; BCL7A (IntAct/BioGRID) [PMID 35140242].
PAX6 interacts with BCL7B (IntAct/BioGRID) [PMID 35140242]; BCL7C (IntAct/BioGRID) [PMID 35140242]; BCL9 (IntAct/BioGRID) [PMID 35140242]; BCOR (IntAct/BioGRID) [PMID 35140242]; BEND3 (IntAct/BioGRID) [PMID 35140242]; BICRA (IntAct/BioGRID) [PMID 35140242]; BIN1 (IntAct) [PMID 31413325]; BPTF (IntAct/BioGRID) [PMID 35140242]; BRD7 (IntAct/BioGRID) [PMID 35140242]; BRMS1L (IntAct/BioGRID) [PMID 35140242]; BTG3 (IntAct) [PMID 35914814]; C2CD6 (IntAct/BioGRID) [PMID 32296183]; CABIN1 (IntAct/BioGRID) [PMID 35140242]; CBR1 (IntAct) [PMID 35914814]; CBS (IntAct) [PMID 35914814]; CCDC103 (IntAct/BioGRID) [PMID 32296183]; CCDC6 (IntAct/BioGRID) [PMID 32296183]; CCL26 (IntAct/BioGRID) [PMID 32296183]; CDK3 (IntAct/BioGRID) [PMID 32296183]; CDX2 (BioGRID/HPRD) [PMID 10506141]; CELF1 (IntAct) [PMID 31413325]; CFAP298 (IntAct) [PMID 35914814]; CGGBP1 (IntAct/BioGRID) [PMID 32296183]; CHAF1A (IntAct/BioGRID) [PMID 32296183]; CHD3 (IntAct/BioGRID) [PMID 35140242].
PAX6 interacts with CHD6 (IntAct/BioGRID) [PMID 35140242]; CHD7 (IntAct/BioGRID) [PMID 35140242]; CIB3 (IntAct/BioGRID) [PMID 32296183]; CIC (IntAct/BioGRID) [PMID 29844126, 35140242]; CINP (IntAct/BioGRID) [PMID 32296183]; CKS1B (IntAct/BioGRID) [PMID 32296183]; CLU (IntAct) [PMID 31413325]; CREBBP (IntAct/BioGRID) [PMID 32238831, 35140242]; CSNK2A1 (IntAct/BioGRID) [PMID 32296183]; CTCF (IntAct/BioGRID) [PMID 35140242]; CTNNA3 (IntAct/BioGRID) [PMID 32296183]; CUX1 (IntAct/BioGRID) [PMID 35140242]; CXorf38 (IntAct/BioGRID) [PMID 32296183]; DACH1 (IntAct/BioGRID) [PMID 35140242]; DHPS (IntAct/BioGRID) [PMID 32296183]; DIAPH1 (HPRD) [PMID 12324464]; DISC1 (IntAct) [PMID 31413325]; DLG1 (HPRD) [PMID 16637659]; DNMT1 (BioGRID) [PMID 34459131]; DNMT3L (BioGRID) [PMID 24952347]; DNTTIP1 (IntAct/BioGRID) [PMID 35140242]; DPF1 (IntAct/BioGRID) [PMID 35140242]; DPF2 (IntAct/BioGRID) [PMID 35140242]; DSCAM (IntAct) [PMID 35914814]; DYNLL1 (IntAct/HPRD) [PMID 16098226].
PAX6 interacts with DYNLL2 (IntAct/BioGRID) [PMID 35140242]; DZIP1L (BioGRID) [PMID 12324464]; E2F6 (IntAct/BioGRID) [PMID 35140242]; EAF1 (IntAct/BioGRID) [PMID 32296183]; EFHC1 (IntAct/BioGRID) [PMID 32296183]; EHMT1 (IntAct/BioGRID) [PMID 35140242]; EHMT2 (IntAct/BioGRID) [PMID 35140242]; EIF1AD (IntAct/BioGRID) [PMID 32296183]; ELF2 (IntAct/BioGRID) [PMID 35140242]; EN1 (BioGRID/HPRD) [PMID 11069920]; ENTREP1 (IntAct) [PMID 34927784]; EP300 (IntAct/BioGRID/HPRD) [PMID 10506141, 35140242]; EP400 (IntAct/BioGRID) [PMID 35140242]; EPB41L2 (IntAct/BioGRID) [PMID 26496610]; EPHA1 (IntAct) [PMID 31413325]; EPHA4 (IntAct) [PMID 31413325]; ESRRG (IntAct/BioGRID) [PMID 32296183]; FAM50B (IntAct/BioGRID) [PMID 32296183]; FBRS (IntAct/BioGRID) [PMID 35140242]; FBRSL1 (IntAct/BioGRID) [PMID 35140242]; FGF3 (BioGRID) [PMID 19917615]; FOXC1 (IntAct/BioGRID) [PMID 35140242]; FOXK1 (IntAct/BioGRID) [PMID 35140242]; FOXK2 (IntAct/BioGRID) [PMID 35140242]; FOXP1 (IntAct/BioGRID) [PMID 35140242].
PAX6 interacts with FYCO1 (IntAct/BioGRID) [PMID 26496610]; GAS2L2 (IntAct/BioGRID) [PMID 32296183]; GATAD1 (IntAct/BioGRID) [PMID 35140242]; GATD3 (IntAct) [PMID 35914814]; GCM2 (IntAct/BioGRID) [PMID 32296183]; GEMIN2 (IntAct/BioGRID) [PMID 32296183]; GLYR1 (IntAct/BioGRID) [PMID 35140242]; GMNN (IntAct) [PMID 22615398]; GMPS (IntAct/BioGRID) [PMID 26496610]; GPANK1 (IntAct/BioGRID) [PMID 32296183]; GPS2 (IntAct/BioGRID) [PMID 35140242]; GRHL2 (IntAct/BioGRID) [PMID 32296183]; GSE1 (IntAct/BioGRID) [PMID 35140242]; GTF3C1 (IntAct/BioGRID) [PMID 35140242]; GTF3C2 (IntAct/BioGRID) [PMID 35140242]; GTF3C3 (IntAct/BioGRID) [PMID 35140242]; H3-3A (BioGRID) [PMID 36089195]; H3-3B (BioGRID) [PMID 36089195]; H4C1 (BioGRID) [PMID 30804502]; H4C11 (BioGRID) [PMID 30804502]; H4C12 (BioGRID) [PMID 30804502]; H4C13 (BioGRID) [PMID 30804502]; H4C14 (BioGRID) [PMID 30804502]; H4C15 (BioGRID) [PMID 30804502]; H4C16 (BioGRID) [PMID 30804502].
PAX6 interacts with H4C2 (BioGRID) [PMID 30804502]; H4C3 (BioGRID) [PMID 30804502]; H4C4 (BioGRID) [PMID 30804502]; H4C5 (BioGRID) [PMID 30804502]; H4C6 (BioGRID) [PMID 30804502]; H4C8 (BioGRID) [PMID 30804502]; H4C9 (BioGRID) [PMID 30804502]; HGS (IntAct/BioGRID) [PMID 32296183]; HIPK2 (BioGRID/HPRD) [PMID 16407227]; HIVEP1 (IntAct/BioGRID) [PMID 35140242]; HMBOX1 (IntAct/BioGRID) [PMID 32296183]; HMG20A (IntAct/BioGRID) [PMID 35140242]; HMG20B (IntAct/BioGRID) [PMID 35140242]; HMGB3 (IntAct/BioGRID) [PMID 32296183]; HNF1B (BioGRID) [PMID 35140242]; HNRNPC (IntAct/BioGRID) [PMID 32296183]; HOMER3 (IntAct/BioGRID/HPRD) [PMID 16098226, 32296183]; HOMEZ (IntAct/BioGRID) [PMID 35140242]; HOXA1 (IntAct/BioGRID) [PMID 32296183]; HOXB1 (BIND/BioGRID/HPRD) [PMID 11069920]; HOXC8 (IntAct/BioGRID) [PMID 32296183]; HOXC9 (IntAct/BioGRID) [PMID 32296183]; IKZF3 (IntAct/BioGRID) [PMID 35140242]; ING1 (IntAct/BioGRID) [PMID 35140242]; IPO13 (BIND/IntAct/BioGRID/HPRD) [PMID 15143176, 16189514].
PAX6 interacts with IRF2BP2 (IntAct/BioGRID) [PMID 35140242]; KANK2 (IntAct/BioGRID) [PMID 32296183]; KAT6A (BioGRID) [PMID 35140242]; KCNC3 (BioGRID) [PMID 33961781]; KCTD7 (IntAct/BioGRID) [PMID 32296183]; KDM2B (IntAct/BioGRID) [PMID 35140242]; KDM6A (IntAct/BioGRID) [PMID 35140242]; KMT2C (IntAct/BioGRID) [PMID 35140242]; KMT2D (IntAct/BioGRID) [PMID 35140242]; KRTAP9-3 (IntAct/BioGRID) [PMID 32296183]; KRTAP9-8 (IntAct/BioGRID) [PMID 32296183]; L3MBTL3 (IntAct/BioGRID) [PMID 35140242]; LARP4 (IntAct/BioGRID) [PMID 32296183]; LDB1 (IntAct/BioGRID) [PMID 35140242]; LGALS3BP (IntAct/BioGRID) [PMID 35140242]; LHX2 (BioGRID) [PMID 11069920]; LIN54 (IntAct/BioGRID) [PMID 35140242]; LIN9 (IntAct/BioGRID) [PMID 35140242]; LNPK (IntAct/BioGRID) [PMID 32296183]; LONRF1 (IntAct/BioGRID) [PMID 32296183]; LXN (IntAct/BioGRID) [PMID 32296183]; LYSMD1 (IntAct/BioGRID) [PMID 32296183]; MAFA (BioGRID) [PMID 26180087]; MAFB (BioGRID) [PMID 26180087]; MAFG (HPRD) [PMID 11036080].
PAX6 interacts with MAPRE1 (IntAct/BioGRID) [PMID 32296183]; MAPT (IntAct) [PMID 31413325]; MARCKSL1 (IntAct/BioGRID) [PMID 26496610]; MBD3 (BIND) [PMID 14633992]; MFAP1 (IntAct/BioGRID) [PMID 32296183]; MGA (IntAct/BioGRID) [PMID 35140242]; MID1 (BioGRID) [PMID 27555585]; MIDEAS (IntAct/BioGRID) [PMID 35140242]; MIPOL1 (IntAct/BioGRID) [PMID 32296183]; MISP (IntAct/BioGRID) [PMID 32296183]; MITF (BioGRID/HPRD) [PMID 11350962]; MLLT6 (IntAct/BioGRID) [PMID 35140242]; MNX1 (IntAct/BioGRID) [PMID 35140242]; MORC2 (IntAct/BioGRID) [PMID 35140242]; MORC4 (IntAct/BioGRID) [PMID 35140242]; MORN3 (IntAct/BioGRID) [PMID 32296183]; MRPL53 (IntAct/BioGRID) [PMID 32296183]; MSANTD2 (IntAct/BioGRID) [PMID 35140242]; MYBL2 (IntAct/BioGRID) [PMID 35140242]; NCDN (IntAct/BioGRID) [PMID 32296183]; NCOA3 (IntAct/BioGRID) [PMID 35140242]; NCOA6 (IntAct/BioGRID) [PMID 35140242]; NCOR1 (IntAct/BioGRID) [PMID 35140242]; NCOR2 (IntAct/BioGRID) [PMID 35140242]; NFIA (IntAct/BioGRID) [PMID 35140242].
PAX6 interacts with NFIB (IntAct/BioGRID) [PMID 35140242]; NFIC (IntAct/BioGRID) [PMID 35140242]; NFIX (BioGRID) [PMID 35140242]; NFKBID (IntAct/BioGRID) [PMID 32296183]; NFRKB (IntAct/BioGRID) [PMID 35140242]; NFYC (IntAct/BioGRID) [PMID 32296183]; NGLY1 (IntAct/BioGRID) [PMID 32296183]; NIPBL (IntAct/BioGRID) [PMID 35140242]; NKIRAS2 (IntAct/BioGRID) [PMID 21988832]; NR2C1 (IntAct/BioGRID) [PMID 35140242]; NR2C2 (IntAct/BioGRID) [PMID 35140242]; PAGR1 (IntAct/BioGRID) [PMID 35140242]; PATJ (HPRD) [PMID 16637659]; PAX5 (BioGRID) [PMID 35140242]; PAXIP1 (IntAct/BioGRID) [PMID 35140242]; PBRM1 (IntAct/BioGRID) [PMID 35140242]; PBX1 (BIND/HPRD) [PMID 11069920]; PCGF1 (IntAct/BioGRID) [PMID 35140242]; PCGF5 (IntAct/BioGRID) [PMID 35140242]; PCGF6 (IntAct/BioGRID) [PMID 35140242]; PCMT1 (IntAct/BioGRID) [PMID 35140242]; PCNT (IntAct/BioGRID) [PMID 26496610]; PCP4 (IntAct) [PMID 35914814]; PDE4C (IntAct/BioGRID) [PMID 32296183]; PEDS1 (BioGRID) [PMID 26496610].
PAX6 interacts with PHF10 (IntAct/BioGRID) [PMID 35140242]; PHF12 (IntAct/BioGRID) [PMID 35140242]; PHF21A (IntAct/BioGRID) [PMID 35140242]; PICK1 (IntAct/BioGRID) [PMID 32296183]; PIN1 (IntAct/BioGRID) [PMID 32296183]; PKNOX1 (BioGRID) [PMID 11069920]; POGZ (IntAct/BioGRID) [PMID 35140242]; POLR3C (IntAct/BioGRID) [PMID 32296183]; POLR3GL (IntAct/BioGRID) [PMID 32296183]; POU2F1 (IntAct/BioGRID) [PMID 35140242]; PPIL4 (IntAct/BioGRID) [PMID 32296183]; PRKAG1 (IntAct/BioGRID) [PMID 32296183]; PROX1 (BioGRID) [PMID 11069920]; PRR12 (IntAct/BioGRID) [PMID 35140242]; PRRC2B (IntAct/BioGRID) [PMID 35140242]; PSORS1C2 (IntAct/BioGRID) [PMID 32296183]; PTK2B (IntAct) [PMID 31413325]; QRICH1 (IntAct/BioGRID) [PMID 32296183]; QSER1 (IntAct/BioGRID) [PMID 35140242]; RAD21 (IntAct/BioGRID) [PMID 35140242]; RAN (IntAct/BioGRID) [PMID 26496610]; RANBP3 (BioGRID) [PMID 32296183]; RAX (BioGRID/HPRD) [PMID 11069920]; RB1 (BioGRID) [PMID 10359315]; RBBP5 (IntAct/BioGRID) [PMID 35140242].
PAX6 interacts with RBM26 (IntAct/BioGRID) [PMID 26496610]; RBM4 (IntAct/BioGRID) [PMID 26496610]; RCOR3 (IntAct/BioGRID) [PMID 35140242]; REXO4 (IntAct/BioGRID) [PMID 35140242]; RFX5 (IntAct/BioGRID) [PMID 35140242]; RFXAP (IntAct/BioGRID) [PMID 35140242]; RGS3 (HPRD) [PMID 16637659]; RING1 (IntAct/BioGRID) [PMID 35140242]; RLF (IntAct/BioGRID) [PMID 35140242]; RNF111 (BioGRID) [PMID 32296183]; RNF2 (IntAct/BioGRID) [PMID 35140242]; RREB1 (IntAct/BioGRID) [PMID 35140242]; RSPH1 (IntAct) [PMID 35914814]; RYBP (IntAct/BioGRID) [PMID 35140242]; S100A2 (BioGRID) [PMID 33961781]; SAE1 (IntAct/BioGRID) [PMID 32296183]; SALL1 (IntAct/BioGRID) [PMID 35140242]; SAP130 (IntAct/BioGRID) [PMID 35140242]; SATB1 (IntAct/BioGRID) [PMID 35140242]; SATB2 (IntAct/BioGRID) [PMID 35140242]; SEC14L4 (IntAct/BioGRID) [PMID 32296183]; SET (IntAct/BioGRID) [PMID 32296183]; SHANK3 (HPRD) [PMID 16637659]; SIGLEC6 (IntAct/BioGRID) [PMID 32296183]; SIM2 (IntAct) [PMID 35914814].
PAX6 interacts with SINHCAF (IntAct/BioGRID) [PMID 35140242]; SIX3 (BioGRID/HPRD) [PMID 11069920]; SIX4 (IntAct/BioGRID) [PMID 35140242]; SLC12A8 (IntAct/BioGRID) [PMID 32296183]; SMAD1 (BioGRID) [PMID 17251190]; SMAD3 (BioGRID) [PMID 17251190]; SMAD4 (BioGRID) [PMID 17251190]; SMAD5 (BioGRID) [PMID 17251190]; SMARCA2 (IntAct/BioGRID) [PMID 35140242]; SMARCA4 (IntAct/BioGRID/HPRD) [PMID 16675956, 35140242]; SMARCB1 (IntAct/BioGRID) [PMID 35140242]; SMARCC1 (IntAct/BioGRID) [PMID 35140242]; SMARCC2 (IntAct/BioGRID) [PMID 35140242]; SMARCD1 (IntAct/BioGRID) [PMID 35140242]; SMARCD2 (IntAct/BioGRID) [PMID 35140242]; SMARCD3 (IntAct/BioGRID) [PMID 35140242]; SMARCE1 (IntAct/BioGRID) [PMID 35140242]; SMC1A (IntAct/BioGRID) [PMID 35140242]; SMC3 (IntAct/BioGRID) [PMID 35140242]; SMCHD1 (IntAct/BioGRID) [PMID 35140242]; SOD1 (IntAct) [PMID 35914814]; SOX10 (HPRD) [PMID 16582099]; SOX2 (BioGRID) [PMID 12710953]; SOX3 (HPRD) [PMID 12710953]; SOX5 (IntAct/BioGRID) [PMID 35140242].
PAX6 interacts with SOX9 (IntAct/BioGRID) [PMID 35140242]; SPDYC (IntAct/BioGRID) [PMID 32296183]; SPG21 (IntAct/BioGRID) [PMID 32296183]; SRCAP (IntAct/BioGRID) [PMID 35140242]; SRSF11 (IntAct/BioGRID) [PMID 32296183]; SS18L1 (IntAct/BioGRID) [PMID 35140242]; SSBP1 (IntAct/BioGRID) [PMID 35140242]; STAC (IntAct/BioGRID) [PMID 32296183]; SUMO1 (IntAct/DIP/BioGRID) [PMID 21084637]; SUMO3 (IntAct) [PMID 35914814]; SYNJ1 (IntAct) [PMID 35914814]; TAF1 (BioGRID) [PMID 10359315]; TAF3 (IntAct/BioGRID) [PMID 35140242]; TAF6 (IntAct/BioGRID) [PMID 35140242]; TBL1X (IntAct/BioGRID) [PMID 35140242]; TBP (BioGRID/HPRD) [PMID 10359315]; TCF7L2 (IntAct/BioGRID) [PMID 35140242]; TCP11L1 (IntAct/BioGRID) [PMID 32296183]; TFAP4 (IntAct/BioGRID) [PMID 35140242]; TFDP1 (IntAct/BioGRID) [PMID 35140242]; THOC1 (IntAct/BioGRID) [PMID 32296183]; TLE1 (IntAct/BioGRID) [PMID 35140242]; TLE3 (IntAct/BioGRID) [PMID 35140242]; TLE4 (IntAct/BioGRID) [PMID 35140242]; TLE5 (IntAct/BioGRID) [PMID 35140242].
PAX6 interacts with TLK1 (IntAct/BioGRID) [PMID 32296183]; TLK2 (IntAct/BioGRID) [PMID 32296183]; TNNC2 (BioGRID) [PMID 33961781]; TP73 (BioGRID) [PMID 20308539]; TRAP1 (IntAct/BioGRID) [PMID 26496610]; TRAPPC6A (IntAct/BioGRID) [PMID 32296183]; TRIM11 (IntAct/HPRD) [PMID 16098226]; TRIM24 (IntAct/BioGRID) [PMID 35140242]; TRIP10 (IntAct/BioGRID) [PMID 32296183]; TRPS1 (IntAct/BioGRID) [PMID 35140242]; TSHZ3 (IntAct/BioGRID) [PMID 35140242]; TTC3 (IntAct) [PMID 35914814]; UBE2F (IntAct/BioGRID) [PMID 32296183]; UBE2K (IntAct/BioGRID) [PMID 32296183]; UBE2M (IntAct/BioGRID) [PMID 26496610]; UBE2V1 (IntAct) [PMID 26496610]; UBE3A (IntAct/BioGRID) [PMID 29426014]; UBN2 (IntAct/BioGRID) [PMID 35140242]; UBXN2B (IntAct/BioGRID) [PMID 32296183]; UBXN7 (IntAct/BioGRID) [PMID 32296183]; USHBP1 (IntAct/BioGRID) [PMID 32296183]; USP16 (IntAct) [PMID 35914814]; USP25 (IntAct) [PMID 35914814]; VCX2 (BioGRID) [PMID 32296183]; VSX2 (BioGRID/HPRD) [PMID 11069920].
PAX6 interacts with WASHC3 (IntAct/BioGRID) [PMID 32296183]; WDR4 (IntAct) [PMID 35914814]; WIZ (IntAct/BioGRID) [PMID 35140242]; YAF2 (IntAct/BioGRID) [PMID 35140242]; YY1 (IntAct/BioGRID) [PMID 35140242]; ZBED1 (IntAct/BioGRID) [PMID 32296183]; ZBTB10 (IntAct/BioGRID) [PMID 35140242]; ZBTB9 (IntAct/BioGRID) [PMID 35140242]; ZEB1 (IntAct/BioGRID) [PMID 35140242]; ZEB2 (IntAct/BioGRID) [PMID 35140242]; ZFHX3 (IntAct/BioGRID) [PMID 35140242]; ZFHX4 (IntAct/BioGRID) [PMID 35140242]; ZHX1 (IntAct/BioGRID) [PMID 35140242]; ZHX2 (IntAct/BioGRID) [PMID 35140242]; ZKSCAN4 (IntAct/BioGRID) [PMID 35140242]; ZMYM2 (IntAct/BioGRID) [PMID 35140242]; ZMYM3 (IntAct/BioGRID) [PMID 35140242]; ZMYM4 (IntAct/BioGRID) [PMID 35140242]; ZNF121 (IntAct/BioGRID) [PMID 35140242]; ZNF124 (IntAct/BioGRID) [PMID 32296183]; ZNF148 (IntAct/BioGRID) [PMID 35140242]; ZNF281 (IntAct/BioGRID) [PMID 35140242]; ZNF410 (IntAct/BioGRID) [PMID 32296183]; ZNF462 (IntAct/BioGRID) [PMID 35140242]; ZNF503 (IntAct/BioGRID) [PMID 35140242].
PAX6 interacts with ZNF512 (IntAct/BioGRID) [PMID 35140242]; ZNF512B (IntAct/BioGRID) [PMID 35140242]; ZNF516 (IntAct/BioGRID) [PMID 35140242]; ZNF521 (IntAct/BioGRID) [PMID 35140242]; ZNF536 (IntAct/BioGRID) [PMID 35140242]; ZNF607 (IntAct/BioGRID) [PMID 35140242]; ZNF608 (IntAct/BioGRID) [PMID 35140242]; ZNF609 (IntAct/BioGRID) [PMID 35140242]; ZNF644 (IntAct/BioGRID) [PMID 35140242]; ZNF746 (IntAct/BioGRID) [PMID 35140242].
PAX6 is in a complex with SOX2 (CORUM) [PMID 12923055].